regulation of protein localization to nucleolus
Dictyostelium discoideum, Gene Ontology annotations

Any process that modulates the frequency, rate or extent of protein localization to nucleolus.

Identifier: GO:1904749
Synonyms: regulation of protein localisation in nucleolus; regulation of protein localisation to nucleolus; regulation of protein localization in nucleolus
Parent terms: is a regulation of protein localization to nucleus
Regulates: regulates protein localization to nucleolus
Aspect: biological process
Evidence codes: ISS sequence or structural similarity

Genes annotated directly (1):
- nvl (AAA ATPase domain-containing protein): involved in, ISS
